Zfp113
Mus musculus, miEAA, miRTarBase mature

microRNAs (33):
mmu-miR-10a-5p, mmu-miR-10b-5p, mmu-miR-1195, mmu-miR-1197-3p, mmu-miR-1199-5p, mmu-miR-122-5p, mmu-miR-1264-3p, mmu-miR-139-5p, mmu-miR-1927, mmu-miR-1929-5p, mmu-miR-24-3p, mmu-miR-291a-5p, mmu-miR-291b-5p, mmu-miR-298-5p, mmu-miR-3077-3p, mmu-miR-3089-5p, mmu-miR-3106-5p, mmu-miR-3112-5p, mmu-miR-3475-3p, mmu-miR-369-3p, mmu-miR-374b-5p, mmu-miR-376b-3p, mmu-miR-466b-3p, mmu-miR-466c-3p, mmu-miR-466l-3p,
mmu-miR-466p-3p, mmu-miR-5114, mmu-miR-5133, mmu-miR-5135, mmu-miR-665-3p, mmu-miR-709, mmu-miR-804, mmu-miR-880-3p
